retinitis pigmentosa 99
Rattus norvegicus, Rat Genome Database disease ontology annotations

A retinitis pigmentosa that has material basis in mutation in the RLBP1 gene on chromosome 15q26.1.

Identifier: DOID:0061127
Synonyms: RP99
Parent terms: is a retinitis pigmentosa
Evidence codes: ISO sequence orthology

Genes annotated directly (1):
- Idh3g (isocitrate dehydrogenase (NAD(+)) 3 non-catalytic subunit gamma): ISO from ClinVar; ISO from OMIM
